dpf2
Homo sapiens, Harmonizome dataset GeneRIF Biological Term Annotations

D4, zinc and double PHD fingers family 2. The protein encoded by this gene is a member of the d4 domain family, characterized by a zinc finger-like structural motif. This protein functions as a transcription factor which is necessary for the apoptotic response following deprivation of survival factors. It likely serves a regulatory role in rapid hematopoietic cell growth and turnover. This gene is considered a candidate gene for multiple endocrine neoplasia type I, an inherited cancer syndrome involving multiple parathyroid, enteropancreatic, and pituitary tumors. [provided by RefSeq, Jul 2008] (NCBI Entrez Gene Database, 5977)

Set type: biological term
Association: gene-biological term associations from literature-supported statements describing functions of genes
Measurement: association by literature curation

Genes (3):
DPF2, ESRRA, HDAC1
